Organism: Homo sapiens
Source: miEAA, KEGG mature

microRNAs (964):
hsa-miR-6516-3p, hsa-miR-4471, hsa-miR-6799-5p, hsa-miR-5196-5p, hsa-miR-181d-5p, hsa-miR-593-3p, hsa-miR-548p, hsa-miR-4271, hsa-miR-3120-3p, hsa-miR-302d-3p, hsa-miR-891a-3p, hsa-miR-6890-3p, hsa-miR-935, hsa-miR-153-5p, hsa-miR-569, hsa-miR-3619-3p, hsa-miR-6888-3p, hsa-miR-887-5p, hsa-miR-3978, hsa-let-7g-5p, hsa-miR-186-5p, hsa-miR-6848-3p, hsa-miR-4438, hsa-miR-1293, hsa-miR-5192,
hsa-miR-941, hsa-miR-1305, hsa-miR-519d-3p, hsa-miR-6501-5p, hsa-miR-6504-3p, hsa-miR-454-3p, hsa-miR-9-3p, hsa-miR-1304-3p, hsa-miR-6506-5p, hsa-miR-330-3p, hsa-miR-4474-3p, hsa-miR-6839-3p, hsa-miR-4447, hsa-miR-6797-5p, hsa-miR-6867-3p, hsa-miR-3912-5p, hsa-miR-4683, hsa-miR-1250-3p, hsa-miR-4769-5p, hsa-miR-490-3p, hsa-miR-6868-3p, hsa-miR-4455, hsa-miR-181c-5p, hsa-miR-192-5p, hsa-miR-3149,
hsa-miR-6742-3p, hsa-miR-1248, hsa-miR-3166, hsa-miR-4472, hsa-miR-1910-3p, hsa-miR-1587, hsa-miR-4680-5p, hsa-miR-6878-5p, hsa-let-7f-5p, hsa-miR-4664-5p, hsa-miR-3151-5p, hsa-miR-548x-3p, hsa-miR-3682-3p, hsa-miR-6721-5p, hsa-miR-211-5p, hsa-miR-140-3p, hsa-miR-4731-3p, hsa-miR-4646-5p, hsa-miR-661, hsa-miR-6780b-5p, hsa-miR-4267, hsa-miR-3124-3p, hsa-miR-6803-5p, hsa-miR-1227-5p, hsa-miR-6773-3p,
hsa-miR-32-3p, hsa-miR-204-5p, hsa-miR-320a-3p, hsa-miR-2115-5p, hsa-miR-6745, hsa-miR-1193, hsa-miR-20b-3p, hsa-miR-4763-3p, hsa-miR-541-3p, hsa-miR-634, hsa-miR-548j-3p, hsa-miR-4648, hsa-miR-2355-3p, hsa-miR-320d, hsa-miR-4706, hsa-miR-760, hsa-miR-6890-5p, hsa-miR-6840-3p, hsa-miR-6778-3p, hsa-miR-1260b, hsa-miR-6843-3p, hsa-miR-16-5p, hsa-miR-524-5p, hsa-miR-143-5p, hsa-miR-302a-5p,
hsa-miR-2681-3p, hsa-miR-548aj-3p, hsa-miR-7-5p, hsa-miR-4286, hsa-miR-629-3p, hsa-miR-6084, hsa-miR-421, hsa-miR-4762-3p, hsa-miR-486-3p, hsa-miR-135a-3p, hsa-miR-548au-3p, hsa-miR-6874-3p, hsa-miR-4429, hsa-miR-6741-3p, hsa-miR-548aq-3p, hsa-miR-106a-5p, hsa-miR-606, hsa-miR-26b-5p, hsa-miR-548ap-3p, hsa-let-7i-5p, hsa-miR-769-3p, hsa-miR-4264, hsa-miR-516b-3p, hsa-miR-20b-5p, hsa-miR-7977,
hsa-miR-365a-5p, hsa-miR-552-5p, hsa-miR-4707-3p, hsa-let-7e-5p, hsa-miR-7851-3p, hsa-miR-605-3p, hsa-miR-509-3-5p, hsa-miR-5586-5p, hsa-miR-92a-3p, hsa-miR-4635, hsa-miR-1262, hsa-miR-4742-3p, hsa-miR-4292, hsa-miR-6835-5p, hsa-miR-1250-5p, hsa-miR-3689f, hsa-miR-513c-3p, hsa-miR-362-3p, hsa-miR-5589-5p, hsa-miR-3689a-5p, hsa-miR-4784, hsa-miR-6888-5p, hsa-miR-2276-5p, hsa-miR-590-3p, hsa-miR-6817-3p,
hsa-miR-412-3p, hsa-miR-6736-5p, hsa-miR-520h, hsa-miR-6790-3p, hsa-miR-6727-3p, hsa-miR-6757-5p, hsa-miR-1296-3p, hsa-miR-6870-5p, hsa-miR-199a-5p, hsa-miR-199b-5p, hsa-miR-548t-3p, hsa-miR-6737-5p, hsa-miR-4423-3p, hsa-miR-6507-5p, hsa-miR-6856-3p, hsa-miR-4712-3p, hsa-miR-1252-3p, hsa-miR-552-3p, hsa-miR-548bb-3p, hsa-miR-6751-5p, hsa-miR-199a-3p, hsa-miR-6812-5p, hsa-miR-6822-3p, hsa-miR-101-3p, hsa-miR-124-3p,
hsa-miR-6808-5p, hsa-miR-1236-3p, hsa-miR-3156-3p, hsa-miR-3939, hsa-miR-513a-5p, hsa-miR-6885-3p, hsa-miR-1324, hsa-miR-92b-3p, hsa-miR-599, hsa-miR-3909, hsa-miR-502-3p, hsa-miR-4797-3p, hsa-miR-3942-3p, hsa-miR-302e, hsa-miR-5010-3p, hsa-miR-491-5p, hsa-miR-548z, hsa-miR-6821-3p, hsa-miR-548d-3p, hsa-miR-557, hsa-miR-6746-5p, hsa-miR-6892-3p, hsa-miR-3924, hsa-miR-6808-3p, hsa-miR-6729-3p,
hsa-miR-3666, hsa-miR-5591-5p, hsa-miR-7843-5p, hsa-miR-381-5p, hsa-miR-4428, hsa-miR-1257, hsa-miR-4497, hsa-miR-5091, hsa-miR-6749-5p, hsa-miR-24-3p, hsa-miR-19a-3p, hsa-miR-1913, hsa-miR-4287, hsa-miR-3620-5p, hsa-miR-122-5p, hsa-miR-936, hsa-miR-146a-3p, hsa-miR-922, hsa-miR-6893-5p, hsa-miR-4797-5p, hsa-miR-4701-3p, hsa-miR-940, hsa-miR-4474-5p, hsa-miR-4514, hsa-miR-1228-5p,
hsa-miR-6819-5p, hsa-miR-29b-3p, hsa-miR-3689d, hsa-miR-1245b-3p, hsa-miR-3155b, hsa-miR-1976, hsa-miR-758-3p, hsa-miR-578, hsa-miR-487a-5p, hsa-miR-7157-5p, hsa-miR-4468, hsa-miR-4781-3p, hsa-miR-484, hsa-miR-4651, hsa-miR-93-5p, hsa-miR-4685-3p, hsa-miR-181a-5p, hsa-miR-873-3p, hsa-miR-216b-5p, hsa-miR-6842-5p, hsa-miR-6732-3p, hsa-miR-766-5p, hsa-miR-4654, hsa-miR-642a-5p, hsa-miR-197-3p,
hsa-miR-147b-3p, hsa-miR-30c-2-3p, hsa-miR-4753-3p, hsa-miR-4701-5p, hsa-miR-7160-5p, hsa-miR-30c-1-3p, hsa-miR-3689c, hsa-miR-5699-5p, hsa-miR-5004-5p, hsa-miR-6786-5p, hsa-miR-215-3p, hsa-miR-6774-5p, hsa-miR-4494, hsa-miR-199b-3p, hsa-miR-3529-3p, hsa-miR-5195-3p, hsa-miR-4434, hsa-miR-5695, hsa-miR-4743-5p, hsa-miR-765, hsa-miR-4306, hsa-miR-4533, hsa-miR-548x-5p, hsa-miR-6086, hsa-miR-196a-5p,
hsa-miR-5688, hsa-miR-1295b-3p, hsa-miR-320c, hsa-miR-6794-3p, hsa-miR-4722-3p, hsa-miR-3689e, hsa-miR-5586-3p, hsa-miR-4749-5p, hsa-miR-411-3p, hsa-miR-1272, hsa-miR-4755-3p, hsa-miR-4735-5p, hsa-miR-9-5p, hsa-miR-3689b-5p, hsa-miR-6894-5p, hsa-miR-1281, hsa-miR-181b-5p, hsa-miR-4793-5p, hsa-miR-3913-5p, hsa-miR-204-3p, hsa-miR-4779, hsa-miR-98-5p, hsa-miR-589-3p, hsa-miR-4522, hsa-miR-3145-3p,
hsa-miR-3191-3p, hsa-miR-1825, hsa-miR-7110-3p, hsa-miR-4646-3p, hsa-miR-520e-3p, hsa-miR-372-5p, hsa-miR-516a-3p, hsa-miR-383-3p, hsa-miR-744-5p, hsa-miR-3613-3p, hsa-miR-5703, hsa-miR-6872-3p, hsa-miR-562, hsa-miR-4450, hsa-miR-96-5p, hsa-miR-7110-5p, hsa-miR-4310, hsa-miR-6845-3p, hsa-miR-5590-5p, hsa-miR-130b-5p, hsa-miR-203b-3p, hsa-miR-761, hsa-miR-7112-3p, hsa-miR-188-3p, hsa-miR-8085,
hsa-miR-8081, hsa-miR-4722-5p, hsa-miR-302d-5p, hsa-miR-298, hsa-miR-4649-5p, hsa-miR-6852-3p, hsa-miR-3171, hsa-miR-7108-3p, hsa-miR-3926, hsa-miR-4295, hsa-miR-300, hsa-miR-6778-5p, hsa-miR-411-5p, hsa-miR-5001-5p, hsa-miR-5186, hsa-miR-133a-3p, hsa-miR-26a-5p, hsa-miR-498-5p, hsa-miR-542-3p, hsa-miR-18a-5p, hsa-miR-93-3p, hsa-miR-7151-3p, hsa-miR-8068, hsa-miR-4318, hsa-miR-616-5p,
hsa-miR-3186-3p, hsa-miR-4311, hsa-miR-5693, hsa-miR-4789-3p, hsa-miR-1-5p, hsa-miR-128-3p, hsa-miR-1207-5p, hsa-miR-3934-5p, hsa-miR-3175, hsa-miR-3714, hsa-miR-141-5p, hsa-miR-501-3p, hsa-miR-1273h-3p, hsa-miR-519d-5p, hsa-miR-588, hsa-miR-2115-3p, hsa-miR-3170, hsa-miR-6776-5p, hsa-miR-4740-5p, hsa-miR-6771-5p, hsa-miR-5698, hsa-miR-519e-5p, hsa-miR-378a-5p, hsa-miR-3147, hsa-miR-3529-5p,
hsa-miR-6804-3p, hsa-miR-4715-3p, hsa-miR-4669, hsa-miR-4423-5p, hsa-miR-20a-3p, hsa-miR-501-5p, hsa-miR-548an, hsa-miR-4314, hsa-miR-19b-3p, hsa-miR-373-3p, hsa-miR-6868-5p, hsa-miR-1273h-5p, hsa-miR-6780a-5p, hsa-miR-664a-5p, hsa-miR-301b-3p, hsa-miR-4487, hsa-miR-4757-5p, hsa-miR-4478, hsa-miR-4282, hsa-miR-3940-5p, hsa-let-7a-5p, hsa-miR-5701, hsa-miR-367-5p, hsa-miR-2277-3p, hsa-miR-6855-5p,
hsa-miR-4639-5p, hsa-miR-25-3p, hsa-miR-4709-5p, hsa-miR-4436b-3p, hsa-miR-320b, hsa-miR-6124, hsa-miR-4469, hsa-miR-3977, hsa-miR-1275, hsa-miR-6826-3p, hsa-miR-4458, hsa-miR-218-5p, hsa-miR-1234-3p, hsa-miR-509-5p, hsa-miR-5047, hsa-miR-657, hsa-miR-6823-5p, hsa-miR-6833-3p, hsa-miR-6510-3p, hsa-miR-6722-5p, hsa-miR-3671, hsa-miR-624-3p, hsa-miR-4498, hsa-miR-6769a-3p, hsa-miR-219a-1-3p,
hsa-miR-18a-3p, hsa-miR-6795-3p, hsa-miR-6807-5p, hsa-miR-34b-3p, hsa-miR-4717-5p, hsa-miR-3941, hsa-miR-4769-3p, hsa-miR-513c-5p, hsa-miR-3157-5p, hsa-miR-6776-3p, hsa-miR-1249-5p, hsa-miR-3135a, hsa-miR-3120-5p, hsa-miR-15a-3p, hsa-miR-6883-5p, hsa-miR-329-5p, hsa-miR-6884-5p, hsa-miR-30d-5p, hsa-miR-340-5p, hsa-miR-4441, hsa-miR-764, hsa-miR-874-5p, hsa-miR-3960, hsa-miR-4466, hsa-miR-3192-5p,
hsa-miR-4454, hsa-miR-1237-3p, hsa-miR-431-5p, hsa-miR-515-5p, hsa-miR-3682-5p, hsa-miR-4794, hsa-miR-8086, hsa-miR-3145-5p, hsa-miR-5193, hsa-miR-4999-5p, hsa-miR-6079, hsa-miR-302b-5p, hsa-miR-4714-3p, hsa-miR-3927-3p, hsa-miR-29a-3p, hsa-miR-3137, hsa-miR-581, hsa-miR-3619-5p, hsa-miR-4771, hsa-miR-1292-5p, hsa-miR-3674, hsa-miR-3680-3p, hsa-miR-4421, hsa-miR-335-5p, hsa-miR-6828-5p,
hsa-miR-4500, hsa-miR-1267, hsa-miR-548aj-5p, hsa-miR-4693-5p, hsa-miR-5739, hsa-miR-155-5p, hsa-miR-676-5p, hsa-miR-302c-3p, hsa-miR-129-5p, hsa-miR-6815-3p, hsa-miR-1253, hsa-miR-329-3p, hsa-miR-6825-5p, hsa-miR-7162-5p, hsa-miR-6511a-5p, hsa-miR-545-3p, hsa-miR-5010-5p, hsa-miR-432-3p, hsa-miR-507, hsa-miR-5003-5p, hsa-miR-520d-5p, hsa-miR-496, hsa-miR-4279, hsa-miR-148b-3p, hsa-miR-323b-3p,
hsa-miR-4704-5p, hsa-miR-6752-3p, hsa-miR-7155-5p, hsa-miR-2113, hsa-miR-29a-5p, hsa-miR-3672, hsa-miR-3199, hsa-miR-7107-5p, hsa-miR-6832-5p, hsa-miR-506-3p, hsa-miR-3148, hsa-miR-3160-5p, hsa-miR-29b-1-5p, hsa-miR-4690-5p, hsa-miR-1255a, hsa-miR-210-5p, hsa-miR-4638-5p, hsa-miR-602, hsa-miR-4504, hsa-miR-7843-3p, hsa-miR-526b-3p, hsa-miR-548e-5p, hsa-miR-8072, hsa-miR-23a-5p, hsa-miR-3664-5p,
hsa-miR-3928-3p, hsa-miR-29b-2-5p, hsa-miR-3159, hsa-miR-99a-5p, hsa-miR-6879-5p, hsa-miR-2467-3p, hsa-miR-4424, hsa-miR-571, hsa-miR-324-3p, hsa-miR-6798-5p, hsa-miR-6770-5p, hsa-miR-1290, hsa-miR-4492, hsa-miR-324-5p, hsa-miR-193b-5p, hsa-miR-6852-5p, hsa-miR-4766-5p, hsa-miR-6513-5p, hsa-miR-2277-5p, hsa-miR-4741, hsa-miR-4653-3p, hsa-miR-548aa, hsa-let-7d-5p, hsa-miR-106b-5p, hsa-miR-3202,
hsa-miR-2276-3p, hsa-miR-6742-5p, hsa-miR-6857-5p, hsa-miR-4723-5p, hsa-miR-5682, hsa-miR-6879-3p, hsa-miR-7159-5p, hsa-miR-520g-3p, hsa-miR-4430, hsa-miR-371b-5p, hsa-miR-6128, hsa-miR-6875-3p, hsa-miR-3185, hsa-miR-17-5p, hsa-miR-339-5p, hsa-miR-3065-5p, hsa-miR-455-5p, hsa-miR-675-5p, hsa-miR-1269a, hsa-miR-222-3p, hsa-miR-4516, hsa-miR-4688, hsa-miR-335-3p, hsa-miR-4298, hsa-miR-222-5p,
hsa-miR-1288-3p, hsa-miR-4643, hsa-miR-1233-5p, hsa-miR-6856-5p, hsa-miR-7154-3p, hsa-miR-142-3p, hsa-miR-450a-1-3p, hsa-miR-3611, hsa-miR-6760-5p, hsa-miR-8052, hsa-miR-5699-3p, hsa-miR-4781-5p, hsa-miR-7113-3p, hsa-miR-212-5p, hsa-miR-4641, hsa-miR-6864-3p, hsa-miR-939-5p, hsa-miR-1228-3p, hsa-miR-4649-3p, hsa-miR-3929, hsa-miR-627-3p, hsa-miR-548ac, hsa-miR-1184, hsa-miR-6817-5p, hsa-miR-384,
hsa-miR-7703, hsa-miR-193b-3p, hsa-miR-548c-3p, hsa-miR-6720-3p, hsa-miR-6832-3p, hsa-miR-4257, hsa-miR-23b-5p, hsa-miR-4711-5p, hsa-miR-3161, hsa-miR-100-5p, hsa-miR-301a-3p, hsa-miR-4699-3p, hsa-miR-6788-5p, hsa-miR-195-5p, hsa-miR-3135b, hsa-miR-1911-3p, hsa-miR-6881-3p, hsa-miR-4747-5p, hsa-miR-4632-5p, hsa-miR-6796-5p, hsa-miR-7158-3p, hsa-miR-4525, hsa-miR-942-3p, hsa-miR-6844, hsa-miR-410-3p,
hsa-miR-137-3p, hsa-miR-4682, hsa-miR-4668-3p, hsa-miR-3910, hsa-miR-6791-5p, hsa-miR-223-5p, hsa-miR-3944-5p, hsa-miR-3609, hsa-miR-3189-3p, hsa-miR-152-3p, hsa-miR-4302, hsa-miR-1260a, hsa-miR-29c-3p, hsa-miR-875-3p, hsa-miR-6720-5p, hsa-miR-6754-5p, hsa-miR-8064, hsa-miR-4634, hsa-miR-3187-3p, hsa-miR-1277-5p, hsa-miR-1197, hsa-miR-4433b-3p, hsa-miR-27b-5p, hsa-miR-130b-3p, hsa-miR-6500-3p,
hsa-miR-6069, hsa-miR-6747-3p, hsa-miR-3190-5p, hsa-miR-4436b-5p, hsa-miR-1343-5p, hsa-miR-6515-5p, hsa-miR-3689b-3p, hsa-miR-4789-5p, hsa-miR-4731-5p, hsa-miR-21-5p, hsa-miR-4270, hsa-miR-196a-3p, hsa-miR-4717-3p, hsa-miR-802, hsa-miR-548ae-3p, hsa-miR-4644, hsa-miR-6821-5p, hsa-miR-221-5p, hsa-miR-4260, hsa-miR-487b-5p, hsa-miR-4650-3p, hsa-miR-381-3p, hsa-miR-4736, hsa-miR-1307-3p, hsa-miR-550b-2-5p,
hsa-miR-6744-3p, hsa-miR-3189-5p, hsa-miR-4795-3p, hsa-miR-4272, hsa-miR-1301-3p, hsa-miR-1224-3p, hsa-miR-4761-5p, hsa-miR-4453, hsa-miR-4538, hsa-miR-3158-5p, hsa-miR-125a-5p, hsa-miR-6847-5p, hsa-miR-4756-3p, hsa-miR-4502, hsa-miR-210-3p, hsa-miR-6757-3p, hsa-miR-379-3p, hsa-miR-548s, hsa-miR-605-5p, hsa-miR-1226-3p, hsa-miR-548at-5p, hsa-miR-625-5p, hsa-miR-1182, hsa-miR-455-3p, hsa-miR-1322,
hsa-miR-342-5p, hsa-miR-1255b-5p, hsa-miR-4728-5p, hsa-miR-5704, hsa-miR-214-3p, hsa-miR-544a, hsa-miR-154-3p, hsa-miR-34a-5p, hsa-miR-5003-3p, hsa-miR-4524a-3p, hsa-miR-4313, hsa-miR-4300, hsa-miR-6871-3p, hsa-miR-877-3p, hsa-miR-1827, hsa-miR-4524b-3p, hsa-miR-6818-3p, hsa-miR-125a-3p, hsa-miR-338-3p, hsa-miR-654-5p, hsa-miR-548am-3p, hsa-miR-1-3p, hsa-miR-6785-5p, hsa-miR-5008-5p, hsa-miR-6735-5p,
hsa-miR-6758-3p, hsa-miR-7847-3p, hsa-miR-3140-3p, hsa-miR-520c-3p, hsa-miR-450b-5p, hsa-miR-6726-5p, hsa-miR-5587-5p, hsa-miR-132-5p, hsa-miR-942-5p, hsa-miR-4284, hsa-miR-7109-5p, hsa-miR-9500, hsa-miR-20a-5p, hsa-miR-548f-5p, hsa-miR-8069, hsa-miR-6779-5p, hsa-miR-548ah-3p, hsa-miR-15b-5p, hsa-miR-3605-5p, hsa-miR-6880-5p, hsa-miR-637, hsa-miR-32-5p, hsa-miR-3919, hsa-miR-362-5p, hsa-miR-6857-3p,
hsa-miR-1227-3p, hsa-miR-145-5p, hsa-miR-494-3p, hsa-miR-503-5p, hsa-miR-6831-5p, hsa-miR-4259, hsa-miR-4656, hsa-miR-6878-3p, hsa-miR-665, hsa-miR-365b-5p, hsa-miR-6809-3p, hsa-miR-513b-3p, hsa-miR-4768-5p, hsa-miR-4477b, hsa-miR-543, hsa-miR-619-5p, hsa-miR-762, hsa-miR-892a, hsa-miR-505-3p, hsa-miR-6847-3p, hsa-miR-28-3p, hsa-miR-3150b-3p, hsa-miR-2278, hsa-miR-30c-5p, hsa-miR-375-3p,
hsa-miR-4793-3p, hsa-miR-615-3p, hsa-miR-3065-3p, hsa-miR-6814-5p, hsa-miR-744-3p, hsa-miR-4675, hsa-miR-6801-3p, hsa-miR-4775, hsa-miR-379-5p, hsa-miR-4507, hsa-miR-4537, hsa-miR-6729-5p, hsa-miR-4679, hsa-miR-1269b, hsa-miR-6753-5p, hsa-miR-4801, hsa-miR-449c-5p, hsa-miR-148a-5p, hsa-miR-4483, hsa-miR-6767-3p, hsa-miR-6810-3p, hsa-miR-885-3p, hsa-miR-2392, hsa-miR-433-3p, hsa-miR-7-1-3p,
hsa-miR-4719, hsa-miR-363-5p, hsa-miR-500b-5p, hsa-miR-7111-5p, hsa-miR-30b-3p, hsa-miR-608, hsa-miR-3122, hsa-miR-212-3p, hsa-miR-190a-3p, hsa-miR-1299, hsa-miR-3155a, hsa-miR-1247-3p, hsa-miR-6835-3p, hsa-miR-3657, hsa-miR-548as-3p, hsa-miR-485-5p, hsa-miR-6512-3p, hsa-miR-5697, hsa-miR-3129-5p, hsa-miR-512-3p, hsa-miR-6895-3p, hsa-miR-185-5p, hsa-miR-920, hsa-miR-6515-3p, hsa-miR-520a-3p,
hsa-miR-10b-5p, hsa-miR-4639-3p, hsa-miR-323a-5p, hsa-miR-6731-5p, hsa-miR-126-5p, hsa-miR-6134, hsa-miR-6829-5p, hsa-miR-4266, hsa-miR-4758-3p, hsa-miR-3689a-3p, hsa-miR-142-5p, hsa-miR-6165, hsa-miR-8073, hsa-miR-6744-5p, hsa-miR-6804-5p, hsa-miR-4642, hsa-miR-671-5p, hsa-miR-500a-5p, hsa-miR-34b-5p, hsa-miR-4467, hsa-miR-6090, hsa-miR-331-3p, hsa-miR-4713-5p, hsa-miR-7856-5p, hsa-miR-499b-5p,
hsa-miR-4725-3p, hsa-miR-6499-3p, hsa-miR-6752-5p, hsa-miR-3130-3p, hsa-miR-3911, hsa-let-7c-5p, hsa-miR-7161-3p, hsa-miR-640, hsa-miR-6849-3p, hsa-miR-660-3p, hsa-miR-4530, hsa-miR-214-5p, hsa-miR-23b-3p, hsa-miR-4659a-3p, hsa-miR-373-5p, hsa-miR-4695-5p, hsa-miR-4768-3p, hsa-miR-149-3p, hsa-miR-4778-3p, hsa-miR-7114-5p, hsa-miR-8059, hsa-miR-564, hsa-miR-4776-5p, hsa-miR-130a-3p, hsa-miR-4435,
hsa-miR-1199-3p, hsa-miR-1302, hsa-miR-3606-3p, hsa-miR-4746-3p, hsa-miR-2682-5p, hsa-miR-635, hsa-miR-8070, hsa-miR-4324, hsa-miR-652-5p, hsa-miR-7106-5p, hsa-miR-302a-3p, hsa-miR-8057, hsa-miR-4800-5p, hsa-miR-372-3p, hsa-miR-3192-3p, hsa-miR-302b-3p, hsa-miR-132-3p, hsa-miR-2114-5p, hsa-miR-3622a-5p, hsa-miR-194-3p, hsa-miR-148a-3p, hsa-miR-3622b-5p, hsa-miR-548ah-5p, hsa-miR-4251, hsa-miR-5571-5p,
hsa-miR-5582-5p, hsa-miR-371a-5p, hsa-miR-5590-3p, hsa-miR-4786-3p, hsa-miR-143-3p, hsa-miR-548g-5p, hsa-let-7b-5p, hsa-miR-3665, hsa-miR-767-5p, hsa-miR-4692, hsa-miR-4660, hsa-miR-134-3p, hsa-miR-6758-5p, hsa-miR-513a-3p, hsa-miR-759, hsa-miR-10a-5p, hsa-miR-4691-3p, hsa-miR-30a-5p, hsa-miR-603, hsa-miR-4252, hsa-miR-181a-2-3p, hsa-miR-6514-3p, hsa-miR-3652, hsa-miR-551b-5p, hsa-miR-3685,
hsa-miR-6746-3p, hsa-miR-4772-3p, hsa-miR-497-5p, hsa-miR-8485, hsa-miR-150-5p, hsa-miR-4418, hsa-miR-4515, hsa-miR-4716-5p, hsa-miR-186-3p, hsa-miR-514b-5p, hsa-miR-487a-3p, hsa-miR-377-5p, hsa-miR-4724-5p, hsa-miR-7-2-3p, hsa-miR-155-3p, hsa-miR-4451, hsa-miR-500b-3p, hsa-miR-520d-3p, hsa-miR-504-3p, hsa-miR-6851-5p, hsa-miR-382-5p, hsa-miR-3920, hsa-miR-4659b-3p, hsa-miR-92a-2-5p, hsa-miR-6811-3p,
hsa-miR-6747-5p, hsa-miR-495-3p, hsa-miR-6780a-3p, hsa-miR-6516-5p, hsa-miR-548h-3p, hsa-miR-4665-5p, hsa-miR-148b-5p, hsa-miR-520b-3p, hsa-miR-4733-5p, hsa-miR-3182, hsa-miR-5011-5p, hsa-miR-5000-5p, hsa-miR-876-3p, hsa-miR-6873-3p

microRNA set: Protein digestion and absorption
